regulation of protein localization to mitochondrion
Drosophila melanogaster, Gene Ontology annotations

Any process that modulates the frequency, rate or extent of protein localization to mitochondrion.

Identifier: GO:1903747
Parent terms: is a regulation of protein localization
Regulates: regulates protein localization to mitochondrion
Child terms with annotated genes: positive regulation of protein localization to mitochondrion (3)
Aspect: biological process
Evidence codes: ISS sequence or structural similarity

Genes annotated directly (1):
- rho-7 (rhomboid-7): involved in, ISS

Further genes annotated to more specific terms (3):
Tom7, larp, spoon
